# SAGA complex

Organism: Arabidopsis thaliana
Source: Gene Ontology annotations
Aspect: cellular component
Evidence codes: IBA biological aspect of ancestor; IEA electronic annotation

A SAGA-type histone acetyltransferase complex that deubiquitinates H2A and/or H2B. This complex is organized into several functional submodules: a structural core including the activator binding module and consisting of ADA1 or a homolog, members of the SPT and TAF protein families as well as promotor recruitment factor TRRAP/TRA1, a histone acetyltransferase (HAT) module consisting of GCN5/KAT2A or PCAF/KAT2B, ADA2, ADA3/NGG1, and SGF29 or homologues thereof, a histone deubiquitinase (DUB) module consisting of ATXN7/SGF73, ATXN7L3/SGF11, ENY2/SUS1 and USP22/UBP8 or homologues thereof, and in some taxa a splicing module consisting of SF3B3 and SF3B5 or homologues thereof (not in fungi). In budding yeast also contains Spt8 which distinguishes it from SAGA-like (SLIK) complex (GO:0046695).

Genes annotated directly (1):
- AT2G24530 (transcriptional regulator of RNA polII, SAGA, subunit): part of, IBA; IEA

Genes annotated directly: part of, IEA (4):
EER4, TAF12, TAF6B, TAFII59

Genes annotated directly: part of, IBA (8):
- AT2G17930 (Phosphatidylinositol 3- and 4-kinase family protein with FAT domain-containing protein)
- AT4G31440 (transcriptional regulator of RNA polII, SAGA, subunit)
- AT4G33890 (transcriptional regulator of RNA polII, SAGA, subunit)
- AT4G36080 (phosphotransferases/inositol or phosphatidylinositol kinase)
- AT5G67410 (transcriptional regulator of RNA polII, SAGA, subunit)
- TAF5 (TBP-associated factor 5)
- TAFII15 (TBP-associated factor II 15)
- TAFII21 (TATA binding protein associated factor 21kDa subunit)

Genes annotated directly: part of, IEA; IBA (4):
SGF29b, AT3G27100, SGF29a, AT1G72390

Identifier: GO:0000124
Synonyms: Spt-Ada-Gcn5-acetyltransferase complex
Parent terms: is a SAGA-type complex; is a peptidase complex
